SPNS3 (Homo sapiens): relations recorded in MSigDB transcription factor motif sets

SPNS3 has its expression controlled by ETS1; ETS2.